# GOBP_REGULATION_OF_TELOMERE_MAINTENANCE_VIA_TELOMERASE

Organism: Mus musculus
Source: MSigDB 2026.2.Mm, GO biological process

regulation of telomere maintenance via telomerase

Members (42):
Acd, Atm, Atr, Cct2, Cct3, Cct4, Cct5, Cct6a, Cct7, Cct8, Ctc1, Ctnnb1, Dcp2, Dkc1, Exosc10, Fbxo4, Gch1, Gnl3l, Hnrnpa1, Hnrnpd, Hnrnpu, Naf1, Nat10, Parn, Pif1,
Pinx1, Pml, Pot1a, Pot1b, Ptges3, Stn1, Tcp1, Ten1, Tent4b, Terc, Terf1, Terf2, Tinf2, Tnks, Trp53, Wnt3a, Wrap53

Exact source: GO:0032210
